orofaciodigital syndrome XVI
Rattus norvegicus, Alliance of Genome Resources disease annotations

An orofaciodigital syndrome that has material basis in homozygous or compound heterozygous mutation in the TMEM107 gene on chromosome 17p13.

Identifier: DOID:0080254
Synonyms: OFD16; OFDS XVI; oral-facial-digital syndrome, type XVI
Parent terms: is a autosomal recessive disease; is a orofaciodigital syndrome
Evidence codes: IEA electronic annotation

Associated genes (1):
- Tmem107 (transmembrane protein 107): implicated via orthology, IEA based on TMEM107 (Hsa)
